Organism: Candidozyma auris
Source: Gene Ontology annotations
Aspect: biological process
Evidence codes: IEA electronic annotation

Genes annotated directly (3):
- B9J08_003424: acts upstream of or within, IEA
- HRR25 (serine/threonine protein kinase HRR25): acts upstream of or within, IEA
- B9J08_005144: acts upstream of or within, IEA

Further genes annotated to more specific terms (6):
- B9J08_000074
- B9J08_000499
- B9J08_001348
- B9J08_001230
- B9J08_004086
- B9J08_001890

GO term: homologous chromosome segregation
The cell cycle process in which replicated homologous chromosomes are organized and then physically separated and apportioned to two sets during the first division of the meiotic cell cycle. Each replicated chromosome, composed of two sister chromatids, aligns at the cell equator, paired with its homologous partner; this pairing off, referred to as synapsis, permits genetic recombination. One homolog (both sister chromatids) of each morphologic type goes into each of the resulting chromosome sets.
Identifier: GO:0045143
Synonyms: meiosis I, chromosome segregation
Parent terms: is a meiotic chromosome segregation; part of meiosis I
Child terms with annotated genes: meiotic metaphase I homologous chromosome alignment (4); meiotic centromeric cohesion protection in anaphase I (4)
